Factor: PAX3 (paired box 3)
Species: Homo sapiens
Database: ChIP-Atlas target genes
Method: ChIP-seq peaks within 1 kb of the transcription start site, averaged over public experiments; at most 1,000 genes are listed

Genes ranked by mean peak score (552):
TSPAN31, SARS2, MRPS12, ELMO2, OS9, SNRPA, ACTMAP, VASH2, AP2B1, MEOX1, AMZ2, TMEM91, B9D2, ZNF106, SH3GLB1, DZIP3, CIP2A, PPM1B, DMRTA2, FCRLA, STARD7, METTL1, EEF1AKMT3, CTDSP2, ZBTB3,
SLC25A25, NAIF1, CRY2, PRORP, PPP2R3C, CDK4, SUPT7L, SLC4A1AP, ALKBH5, YJU2, WBP2, KDM4A, LAPTM4A, SHMT2, P2RX6, NRL, DCAF11, CISD1, USP16, RIOK2, SLC35A5, ATG3, MAPK7, B9D1, TOM1L2,
DRC3, DMAC2, RBX1, GSDME, MAD2L1BP, GTPBP2, RASA2, UBE2C, FAM151B, VMAC, NDUFA11, PSMB5, SZRD1, PIAS1, OSTF1, NMRK1, PSMC3, WDR74, CWC22, SMARCE1, SP1, TRMT1, CD82, SWSAP1, ZNF12,
MATCAP1, HNRNPL, CNOT1, TMEM237, COXFA4L2, INTS7, DTL, ERAL1, SLX1B, SLX1A, BOLA2B, BOLA2, ZNF687, TNRC6B, ZNF436, UBE2I, TMEM205, CCDC159, ANAPC15, PROCA1, TEN1, GRK6, ACOX1, COQ5, ZNF408,
ARHGAP1, GDF5, CEP250, GPRC5A, CNOT3, RNF20, CIC, ZNF430, TOMM40, CDK19, AMD1, HACL2, VPS26C, FUBP3, PHACTR2, DHPS, COX7A2L, ATP13A5, TMBIM4, LTBP1, SRGAP2C, RUMY2, COLQ, TSLIG3A, KAT7,
OPA3, MLEC, DHX30, SIRT2, PEMT, NFKBIB, TSFM, C10orf143, SOCS5, UTP11, HEXB, PLGRKT, GMEB2, ZNF737, ATP23, NARF, OGFOD1, NUDT21, SASH1, SFXN5, BOLA2-SMG1P6, DCLRE1B, AP4B1, LMAN2, PRKAR1A,
KAT6B, CRY1, TINF2, NLK, PSMD8, TMX4, SFXN2, ARL3, ZSWIM3, FAM86B1, ACOT8, TP53RK, TMEM39B, STAT1, CETN3, ENSA, ARL17B, ARL17A, TMEM53, ARMH1, HAT1, FUZ, NFKB2, CAMTA1, MARS1,
ARHGAP9, SMPDL3A, PPP1R11, SRSF10, WDR62, THAP8, RAB4B, ECSIT, COPS3, LRIG2, TFB1M, SLC35H1, SEC14L5, RPS29, ZNF738, BTRC, PROSER3, HSPB6, LIPG, DAZAP2, PIGU, TAF6L, CSE1L, TRIM37, PERCC1,
ZDHHC5, LOC100129484, FLYWCH2, CNTRL, C5, PSMD5, CCDC90B, PRR13, NMD3, MTRES1, TCAF1, RRM2B, CYP20A1, C16orf46, SMIM30, TMEM9B, RPS19, PPRC1, HOMEZ, HDGFL2, SPMIP4, POLR2J3, ZNF493, PEX39, PLK3,
CCNB2, PSAT1, NMT1, NFYC, DELE1, DDX41, DCAKD, BRPF1, SPRTN, EXOC8, ATF7-NPFF, ATF7, RNF186, PTTG1IP, MYO1E, INIP, CELSR3, ATR, TTI2, RBM27, OGDH, GABPA, ATP5PF, TRIM45, STK40,
STRN3, PMF1-BGLAP, PMF1, AP4S1, WARS2, RUVBL2, GYS1, KIF1B, CREB3L2, RAD51, CSTF1, AURKA, SECISBP2, PTPN1, PHGDH, CHMP4A, TP53I3, EMC9, DNASE1L1, NUP62, KCNS3, IL4I1, ATF5, RRAS, NXT1,
ISCA1, NUDCD1, PELATON, PCNP, HSPB7, HNRNPA0, RFX1, NT5C3A, KDM8, MGST2, MEN1, ZNFX1, PCCB, METTL3, MAP3K7CL, ESCO2, ATXN7L2, SBNO1, MRPS18C, KCTD2, HELQ, CEP41, ATP5PD, ZNF653, SPTY2D1,
RALBP1, RABEPK, PUS7, FNBP4, FDPS, CSNK1D, CFAP20, AP1M1, TMEM242, PNRC2, PPM1G, SDHAF1, PRRC2A, P4HB, MYH8, MAF1, KLC2, SLC25A19, PRPF4, CDC26, ZDHHC13, THUMPD3, PSD, NEB, FBXL15,
ZNF570, ZNF569, ZNF564, SLC2A8, SERPINB8, PNPLA8, EAPP, CCPG1, PIERCE2, SPAST, SNRPD2, RHOQ, QPCTL, PTCD3, POLR1A, GRWD1, CALCOCO2, ATP6V1E2, SLC5A6, ATRAID, ATP5F1A, ZNF668, PCK2, HMGCS1, DDX56,
CYTH2, COPB2, BZW1, WDR13, SAE1, PMS1, ORMDL1, ARL13B, AP2M1, TIMMDC1, PMVK, TTF2, SNRPD3, GUCD1, GNA12, TRIM68, GANAB, CRNKL1, CLDND1, CFAP61, ZNF324, PTPDC1, NUP54, FANCF, ALG6,
UBA52, RSPH3, RPS26, PRR14, NAA80, HYAL3, CAPZA2, SEC61B, PRPSAP1, ALG2, CHCHD2, ZNG1E, ZNG1C, UBR2, TANGO6, STAM, RNF13, INTS5, RAB5B, AP3B1, SESN1, CEP57L1, TECR, DTD2, DNAJB1,
ACTR5, SLC16A1, SDHAF2, CPSF7, CAND1, ZCCHC7, SUMF2, STARD10, RNF31, PSME2, CEP85, COXFA4, RNF181, PSMA5, LATS1, EVC, C6orf136, NHEJ1, ANAPC5, ZBED5, RBM18, MRRF, HNRNPA2B1, FIS1, CBX3,
RNF7, DHX33, CCDC61, TNPO3, SREK1, NOB1, HSD17B12, HFM1, CDK1, RIMOC1, STIL, MFAP4, BAZ1B, TMEM222, PPIL1, PDCL, LINS1, CHAC2, CCNYL1, ASB7, ALG9, POM121C, NOLC1, DIABLO, UQCC3,
TMEM126A, PSMA4, PGS1, MICU2, M6PR, LBHD1, KLRG1, G3BP1, AP2A1, ZBTB4, TSTD2, TOMM70, POLR2A, NCBP1, LNP1, DDX1, TBC1D23, STAT2, HSF1, BOP1, TMBIM6, SLC9A8, PGD, RPS6KA2, PALS1,
QTGAL, OSBPL7, EIF1B, EEF2K, TMX2, OSGEP, OBI1, MTA2, MED19, LUC7L2, FMC1-LUC7L2, FMC1, BBS12, APEX1, ZNF143, SUPT6H, SDF2, RALY, HAUS4, TTC31, METTL6, FGGY, EAF1, CCDC142, CTR9,
ZNF394, PPWD1, CENPK, UBQLN1, DPP3, UIMC1, TUBE1, SERP1, POLR2F, KLHL27, IKBIP, FAM229B, EIF2A, C22orf23, ARHGAP19, APAF1, TIMM17A, FANCG, FAM133B, IFT70B, MT2A, MRPS7, GGA3, DYNC1I2, ALDH3A2,
APTX, SRGAP2B, RUMY4, RUMY3, COA8, CIMIP6, BAG5, TIMELESS, AKAP10, NCOA1, FABP3, BSG, SLC25A38, TCAIM, MINDY2, SZT2, MED8, IPO13, DEGS1, DDB2, PIGS, SWAP70, MYOD1, LY6K, WNT1,
VCAN, MSX2
